Set: aortic dissection
Species: Mus musculus (genes given as human orthologs)
Database: Harmonizome dataset MPO Gene-Phenotype Associations
Description: Aortic dissection refers to a tear in the intimal layer of the aorta causing a separation between the intima and the medial layers of the aorta. (Human Phenotype Ontology, HP_0002647)
Link: http://www.informatics.jax.org/searches/Phat.cgi?id=MP:0004044
Set type: phenotype
Association: gene-phenotype associations from phenotyping studies of knockout mice
Measurement: association by various assays depending on phenotype

Genes (9):
PKD1, FBN1, NPR1, TGFBR1, COL1A1, PLOD1, TGFBR2, MUS81, COL3A1
